GO term: nucleus
Organism: Homo sapiens
Source: Gene Ontology annotations (part 11 of 12)
Aspect: cellular component
Further genes annotated only to more specific terms: 1052
Evidence codes: EXP inferred from experiment; HDA high-throughput direct assay; IBA biological aspect of ancestor; IC inferred by curator; IDA direct assay; IEA electronic annotation; IGI genetic interaction; IMP mutant phenotype; IPI physical interaction; ISO sequence orthology; ISS sequence or structural similarity; NAS non-traceable author statement; TAS traceable author statement
A membrane-bounded organelle of eukaryotic cells in which chromosomes are housed and replicated. In most cells, the nucleus contains all of the cell's chromosomes except the organellar chromosomes, and is the site of RNA synthesis and processing. In some species, or in specialized cell types, RNA metabolism or DNA replication may be absent.
Identifier: GO:0005634
Synonyms: cell nucleus
Parent terms: is a intracellular membrane-bounded organelle
Child terms with annotated genes: nuclear envelope (464); nuclear microtubule (1); nuclear lumen (4327); nuclear inclusion body (12); germ cell nucleus (33); megasporocyte nucleus (2); pronucleus (16); nuclear protein-containing complex (1490)

Genes annotated directly, continued:
- IRAK3: is active in, IBA | located in, IDA PMID:17379480; EXP PMID:29686383; IEA
- TRIM24: is active in, IBA | located in, IDA PMID:21164480; IDA PMID:25593309; EXP PMID:32324863; TAS PMID:9115274; 1 more
- NOTCH2: located in, IDA PMID:1303260; EXP PMID:25985737; IEA
- NEK11: is active in, IBA | located in, EXP PMID:12154088; IEA
- TMA16: is active in, IBA | located in, HDA (part of sperm) PMID:21630459; IEA
- TBL1XR1: located in, IDA PMID:18193033; IEA
- USP11: is active in, IDA PMID:28992046; IBA | located in, EXP PMID:12084015; IDA PMID:15314155; EXP PMID:20233726; IEA
- NGRN: is active in, IBA | located in, NAS PMID:11118320; IEA
- HYPK: located in, IDA PMID:17947297; EXP PMID:20154145; IEA
- ALDH7A1: located in, EXP PMID:20207735; IEA
- IRF2BPL: located in, NAS PMID:11095982; ISS; IEA; ISS (part of neuron; part of arcuate nucleus of hypothalamus) PMID:17627301
- ZSCAN26: is active in, IBA | located in, NAS PMID:1569959; IEA
- ZNF653: is active in, IBA | located in, IC PMID:12920234; IEA
- IKZF2: located in, EXP PMID:34826259; EXP PMID:34920454; IEA
- MYB: is active in, IBA | located in, NAS PMID:20829347; IEA
- UBB: is active in, IBA | located in, HDA (part of sperm) PMID:21630459; ISS; IEA
- NDUFA9: located in, HDA (part of sperm) PMID:21630459
- FHL2: is active in, IBA | located in, EXP PMID:11813260; EXP PMID:16652157; TAS PMID:9150430; IEA
- NDC80: located in, TAS PMID:9315664; IEA
- STC1: located in, IDA (part of cardiac muscle cell) PMID:12663264
- POLR3A: located in, IDA PMID:11416169; EXP PMID:33335104; NAS PMID:33558764; IEA
- ZBTB21: is active in, IBA | located in, IDA PMID:15629158; IEA
- LRWD1: located in, IDA PMID:18445686; IDA PMID:21029866; IEA
- TCTN3: located in, IDA PMID:17464193
- MAGOHB: located in, NAS PMID:21289489; IDA PMID:28502770; EXP PMID:29301961; EXP PMID:30705154; 1 more
- ZNF354A: is active in, IBA | located in, HDA (part of sperm) PMID:21630459; IDA PMID:23665872; IEA
- MAD2L2: is active in, IBA | located in, EXP PMID:11717438; IDA PMID:17541814; EXP PMID:17719540; IDA PMID:19443654; 2 more
- CHAF1B: is active in, IBA | located in, NAS PMID:9614144; IEA
- RPS4Y1: located in, HDA (part of sperm) PMID:21630459
- ASF1A: is active in, IBA | located in, IDA; NAS PMID:10759893; EXP PMID:11897662; EXP PMID:12842904; 3 more
- ESRRA (estrogen related receptor alpha): is active in, IBA | located in, IDA PMID:21190936; IEA
- YTHDC1: is active in, IEA | located in, IDA PMID:20167602; IEA
- NEK9: located in, EXP PMID:14660563; IEA
- CEBPA: is active in, ISS (part of white adipocyte); IBA; ISS (part of white adipocyte) PMID:36228616 | located in, IDA PMID:11242107; NAS PMID:20102225; NAS PMID:23661758; NAS PMID:8657121; 1 more
- MACROD2: located in, IDA PMID:23474712; IEA
- CASP8AP2: located in, IDA PMID:12477726; IEA; ISS (part of mesenchymal stem cell) PMID:19721136
- NCOR1: located in, IDA PMID:10049357; IC PMID:18052923; IEA
- TGFBR1: located in, IDA PMID:26583432
- LHPP: located in, IDA PMID:16430861; IEA
- FOXO1: is active in, IDA PMID:25009184; IBA | located in, IDA PMID:11311120; IDA PMID:12228231; IDA (part of endothelial cell of umbilical vein) PMID:18680538; IDA PMID:20543840; 3 more
- FOXA1: is active in, IBA | located in, IDA PMID:20160041; IDA PMID:9931457; IEA
- GID8: is active in, IBA | located in, EXP PMID:12559565; IDA PMID:17467196; IDA PMID:24143168; IDA PMID:28829046; 2 more
- GSKIP: located in, IDA PMID:20007971; IEA
- TRRAP: is active in, IBA | located in, IDA PMID:9708738; IEA
- HDGFL2: is active in, IBA | located in, IDA PMID:26721387; IEA
- MAFA: is active in, IBA | located in, EXP PMID:12011435; IDA PMID:12368292; EXP PMID:12917329; IEA
- MED31: located in, IDA PMID:24882805; IEA
- SNCA: located in, IDA PMID:12406186; EXP PMID:12859192; IDA PMID:16959795; IDA PMID:17408955; 2 more
- CCNT2: is active in, IBA | located in, IDA PMID:16109376; IDA PMID:21509660; IDA PMID:9499409; ISS; 1 more
- PABIR1: is active in, IBA | located in, IDA PMID:33108758; IEA
- FBXL17: located in, IDA PMID:24035498; IDA PMID:27234298; IEA
- CYFIP2: located in, EXP PMID:17245118; IEA
- PSMC4: located in, HDA (part of sperm) PMID:21630459; IEA
- IRF1: is active in, IBA | located in, TAS PMID:11846971; IC PMID:32385160; EXP PMID:37622993; IEA
- AURKAIP1: located in, IDA PMID:12244051; IEA
- AGTPBP1: is active in, IBA | located in, IDA PMID:23085998; IEA
- DGCR8: located in, IDA PMID:15574589; EXP PMID:16906129; EXP PMID:16963499; EXP PMID:17159994; 3 more
- ZCCHC8: located in, IDA PMID:21855801; IEA
- EHF (ETS homologous factor): is active in, IBA | located in, IC PMID:10644770; EXP PMID:11259407; EXP PMID:12444029; IEA
- CTNNA1: located in, EXP PMID:16184169; IEA
- EXD2 (exonuclease 3'-5' domain containing 2): is active in, IBA | located in, EXP PMID:26807646; IEA
- BOK: located in, IDA PMID:16302269; IDA PMID:19095301; EXP PMID:19942931; IDA PMID:19942931; 2 more
- SAV1: located in, IDA PMID:19212654; IEA
- MAML2: located in, IDA PMID:12370315; IEA
- ZFP36L2: located in, EXP PMID:34611029; ISS; IEA
- DYRK3: is active in, IBA | located in, IDA PMID:10779429; IDA PMID:20167603; EXP PMID:29973724; IEA
- PRDM1: is active in, IBA | located in, IDA PMID:28842558; IEA
- TES: located in, HDA (part of sperm) PMID:21630459
- NHERF2: located in, TAS PMID:9054412; IEA
- SPANXA1: located in, TAS PMID:10906052; HDA (part of sperm) PMID:21630459; IEA

Genes annotated directly: is active in, IBA (399):
A8MVJ9, ACTL7B, ACTR10, AGO3, AKTIP, ALKBH7, AMMECR1L, ANKRD42, ANP32CP, ANXA10, ANXA11, ANXA13, ANXA2P2, ANXA3, ANXA6, ANXA9, APOBEC2, APOBEC3D, APOBEC3F, ARB2BP, ASB2, BIRC6, BIRC8, BNIP3L, BORA,
BRWD3, BTG2, BTG3, BTG4, C11orf58, C2orf42, CALB2, CALML3, CCAR1, CCDC124, CCDC137, CCDC69, CCDC82, CCNB2, CCNG2, CCNI, CCNI2, CCNJ, CCNJL, CCNO, CCNQ, CDK13, CDK15, CDK16, CDK17,
CDK18, CDK3, CDKL3, CDKL4, CDKN3, CETN1, CHCHD10, CHCHD2P9, CHD6, CHM, CHML, CKS1B, CKS2, CLIP1, CLIP2, CLIP3, CLIP4, CLUL1, CNPPD1, CRABP1, CRLF3, CSNK1A1, CSNK1A1L, CSNK1G1, CSNK1G2,
CSNK1G3, CSNK2A3, CXXC4, DAPK1, DAPK2, DDX11L8, DDX19A, DDX19B, DDX4, DDX47, DDX49, DDX51, DHX30, DICER1, DNAJB7, DNASE1, DNASE1L1, DNASE1L2, DRC11, DRC11L, DSPP, DTYMK, EIF2AK1, EIF2AK3, EIF2AK4,
EIF4B, EIF4H, ELF4, ENDOG, EXOG, FABP12, FABP2, FABP3, FABP5P3, FABP6, FABP7, FABP9, FAM220BP, FAM53C, FBXO43, FGF11, FIGN, FOXO3B, FXR2, GAMT, GEMIN5, GMCL1, GMCL2, GPATCH1, GPATCH2,
GPATCH2L, GPATCH8, GPRASP1, GSK3A, H2AP, HACE1, HDGFL1, HDHD3, HENMT1, HFM1, HMGN2P46, HNRNPM, HSBP1L1, HSPA13, HSPA14, HSPA1L, HSPA4, HSPA6, HSPA7, HSPH1, IRAK2, IRAK4, ISG15, ISG20L2, ITPA,
ITPKA, JADE2, JADE3, JMJD4, KDM2A, KHNYN, KIAA1614, KIF11, KIF20A, KPNA5, KPNA6, KPNB1, KRABD1, KRABD4, KRABD5, LBHD1, LENG8, LGALS9B, LGALS9C, LITAFD, LMO3, LOC107987545, LTV1, MAGEA12, MAGEA13P,
MAGEA3, MAGEA4, MAGEA6, MAGEA8, MAGEA9, MAGEB1, MAGEB10, MAGEB16, MAGEB17, MAGEB18, MAGEB2, MAGEB3, MAGEB4, MAGEB5, MAGEB6, MAGEB6B, MAGEC1, MAGEC3, MAGED2, MAGED4, MAGEE2, MAGEF1, MAGEH1, MAPK13, MCMDC2,
MDFIC2, MEAK7, MKNK2, MOB1A, MOB3A, MOB3B, MOB3C, MRPL44, MSH5, MT1DP, MT1HL1, MT3, MT4, NCBP2L, NGLY1, NKTR, NOS1, NSUN2, NUDT10, NUDT11, NUDT4, NUDT4B, NYNRIN, OAZ1, OPTN,
OXR1, PABIR2, PABIR3, PABPC1L, PABPC1L2A, PABPC3, PABPC4L, PABPC5, PADI1, PADI2, PADI3, PAFAH1B1, PALD1, PANK4, PARD6G, PARP11, PCBP4, PDCD2, PHF24, PHF3, PHLDA1, PKIB, PKIG, PKP4, PLA2G4A,
PLK2, PLK4, PLK5, PMP2, PNLDC1, PNO1, PP2D1, PPCS, PPEF1, PPEF2, PPIAL4A, PPIAL4C, PPIAL4D, PPIAL4E, PPIAL4F, PPIAL4G, PPIAL4H, PPIF, PPM1B, PPM1F, PPM1N, PPP1R11, PPP2R1B, PPP2R5B, PPP2R5E,
PPP6R1, PPP6R2, PRKAB2, PRKACG, PRKAG2, PRKAG3, PRKRA, PRMT9, PSMD1, PSMD2, PSMD4, PSMD6, PSPC1, PTGES3L, PTP4A2, PTPN12, PUS7L, RAD54B, RAI2, RALYL, RANGAP1, RBBP6, RBM15B, RBMS3, RBP1,
RBP2, RBP5, RBP7, RCAN2, RCAN3, REXO5, RIMBP3, RIMBP3B, RIMBP3C, RIOK2, RMND5B, RNASEH1, RRAGB, RRN3, RTCA, RTF2, SAC3D1, SBNO2, SCGN, SENP2, SENP5, SIK2, SIRT3, SRRD, STK33,
STOX2, SUMO4, SWT1, SYNPO, SYNPO2L, TAL2, TBCB, TCEANC, TCERG1L, TESK1, TEX19, THAP2, THUMPD1, TLDC2, TNKS, TRAIP, TRDMT1, TRIB2, TRMT10B, TRMT10C, TRMT9B, TRO, TSR2, TSR3, TTBK1,
TTK, TUBG1, TUBG2, TXNDC2, UBA6, UBE2C, UBE2E2, UBE2NL, UBE3D, UBE4A, UBN2, USP13, USP24, USP28, USP29, USP30, USP34, USP35, USP36, USP40, USP42, USP46, USP9X, USP9Y, VCX2,
VCY, WBP2NL, WDR38, WDR70, XRN1, YOD1, ZBED3, ZBTB11, ZC3H11B, ZC3H11C, ZC3H11D, ZC3H12B, ZC3H12C, ZCCHC12, ZCCHC18, ZCWPW2, ZNF385A, ZNF608, ZNF726P1, ZNF747, ZNF804B, ZNF814, ZNF833P, ZNHIT6

Genes annotated directly: is active in, IBA | located in, IEA (1010):
PTPN18 ZNF404 DUX4L4 FXR1 ZBTB7B TC2N H2AC25 LOC124905412 PDIK1L ZNF721 TGIF1 EVX2 KDM4B ZNF793 FOXL3 PRDM14 ZNF735 SLC4A1AP FOXD4L1 LBX2 KLF2 MAGEA11 E4F1 REV3L HOXC9
BHLHE41 PKNOX1 SGK1 L3MBTL4 ZNF710 LHX9 ZBTB48 MYCLP1 RFX8 RCAN1 NFILZ ELK4 UBXN7 ETV2 ZNF852 ZNF416 ZBTB3 PPP6R3 ZNF774 ZNF355P ZNF805 ZNF684 AHNAK2 DUX4L3 SIM2
ZNF716 ZNF419 ZNF225 THAP7 HLTF IGF2BP1 H2BC19P SSX4 ZNF644 MEIG1 MIXL1 MOB2 ZNF569 BMP2K NKX6-3 ZNF319 HOXB2 HNRNPLL ZNF705A TCEA2 ZNF850 ZNF362 MAPK12 ZNF331 VENTX
ZNF74 ZNF566 ZNF75D SLTM ZNF274 CDX4 ZNF180 TSPYL1 ZNF492 H2BW2 ZNF98 ZNF430 HOXB13 ETV1 ZNF426 ZNF358 ZNF676 IRX2 ZNF251 ZNF101 MAPK10 CCNG1 RFX4 PKNOX2 ZFP62
IP6K3 SP2 ZNF124 CPHXL2 NKX1-1 NR2C1 ZNF595 ZNF287 ZNF66 ZKSCAN2 KHSRP ZNF670 ZNF529 TCEA3 TTF2 ZNF611 NKX2-3 ATMIN SOBP ZNF557 ZNF606 ZNF654 ZNF189 POMP BARHL2
HES4 ZNF93 ZSCAN25 ZNF239 IRX1 ZNF878 USP17L7 ZNF705D FOXD4L3 EVX1 ZNF780A ZNF728 ZFP82 SSX9P TBX10 INSM2 ZNF44 ZFP41 HSFX3 PTTG3P ZNF546 OMP EN2 ZNF554 PHF6
ZNF783 LHX4 POLDIP3 CDCA4 ZNF827 ERFL ZNF347 ZNF723 ZNF169 HOXD11 ZIM3 CTNND2 ZNF551 SSBP4 CDX1 SPDEF ZNF154 DUXA HOXC13 NCOA1 PHAX CAND2 KPNA4 KLF8 TSNAX
ZFP14 ZNF264 MESP2 KLF3 ZNF581 ZSCAN30 CHEK2 SCML1 ZNF709 CDCA2 ZNF226 SP5 FEV NFIX DUX3 MEIS1 ZNF736 SATB2 ZFP28 BUB1B FOXD4L5 RHOXF2 NSD1 DUSP5 ZNF410
PER1 PDX1 ZNF879 S100A16 ZNF544 ZNF837 ZNF205 ZNF600 DDX12P ZNF138 MIS18A NUFIP1 HNRNPCL1 OVOL1 TLX1 HOXB8 HAND2 H2AL3 ZNF607 TSPY1 ADNP2 ZSCAN1 CC2D1B RHOXF2B ZNF229
ARID2 ZNF23 FOXD3 PHF11 PLAG1 ZKSCAN1 ZNF787 ZNF253 ZNF626 TLE7 SPRN FIGLA DLX6 HES6 ZNF585B ZNF707 ZNF660 BHLHA9 ZNF470 ZBTB43 ZSCAN21 ZNF528 ZNF304 ZXDA G2E3
XPO1 NDN ZNF510 TIGD1 ZNF780B SNAI3 ZNF662 ZNF227 ZNF503 ZNF43 ZNF83 ZNF865 USP25 SCNM1 NFX1 JRK ZNF695 HES5 OTX1 SSBP3 ZSCAN29 ZNF549 ZNF883 RASSF5 ZNF594
ZNF142 PPP4C SYAP1 ZNF658B PBX3 ONECUT3 FOXG1 SUB1 PGR ISX ZNF627 EGR4 RAI1 NPAS1 ZNF343 ZSCAN12 RANBP6 ZFX ZNF3 ZNF250 ZNF596 TFDP3 FAM120B PRDM6 ZNF678
ESRRG ZNF726 ZNF486 TBX1 ZNF132 ZNF776 TCF19 ZNF560 DPPA2 ZNF114 FOXD2 NTAN1 OLIG3 TIGD3 ZNF761 ZSCAN9 SCMH1 TIGD4 OTUD7A TBX6 ZNF81 ZNF682 ZNF621 AEN ZNF573
PRDM4 ZNF677 SIM1 ZNF257 SENP6 ZIC5 ZNF14 ZNF765 BBX SSX8P NMRAL1 NHLH1 ZNF70 ZNF177 ZNF273 ZNF547 SP9 PURG ZNF181 ANAPC11 MAMSTR ZNF587 ZNF556 ZNF324 ZFHX4
HMGB1P1 HSFY1 YEATS2 ZNF160 ZNF407 PARP12 RBMS2 OAZ2 ZKSCAN7 ZSCAN5C ARID5A MSGN1 H2AJ HOXB1 CDK20 LBX1 PSMB11 NEUROD6 ETV3L MEIS3P2 ZNF440 ZNF782 SPOPL ZSCAN5DP HMG20B
CDYL2 LHX2 FEZF1 CERKL MEIS2 ZNF75CP DIDO1 NR2C2 ZFAT ZNF784 ZNF749 ZNF667 USP17L20 ZNF658 CAMTA1 GTF3A LHX8 ZNF791 NR2E1 EBF1 ZSCAN31 ZNF570 PWWP2B ZNF688 IGF2BP3
ZNF829 GSC KLF17 AHRR ZNF730 ZNF623 ADNP SPEN DMRTA2 ZNF727 UBTFL6 ZBTB41 ZNF267 MYPOP USP17L11 TIGD5 DCLRE1A DACH2 SORBS3 ZNF880 HOXB6 PTBP3 HOXA3 CPSF1 SIX6
ZNF543 ZNF669 CREBRF TGIF2LX EGR3 DUX4L7 CLK4 ZNF875 ARID3A ZNF232 MAPKAPK5 SHOX2 HIVEP2 USP17L5 ZNF823 GTF2IRD2B HMGN4 USP17L3 ZNF208 ZNF575 ZNF329 ZNF722 BHLHE22 CDY2A ZNF584
SALL2 ZNF282 ZNF121 PAX1 ZNF619 ZNF385C ZNF215 ZNF280D ZNF141 ZNF773 RUNX1T1 ZNF525 IPPK ZNF80 DMRT3 SSX3 ZNF280A LIN28B ZNF133 ZNF117 HOXA11 DET1 DPRX ZNF587B ZNF394
TBX19 ZNF841 BCL11B MNX1 SOX21 SCRT1 ZNF860 HOXB3 HES3 UBE2E3 TLX2 MZF1 ZNF493 SIX5 ZNF137P ZSCAN22 CDC25A ZNF326 ZNF625 TIGD2 ZNF713 ZNF320 TSHZ2 ZNF280B ATXN3L
ZNF583 ZKSCAN8 USP17L19 LOC122539214 USP17L21 TOB1 ZBTB8B TIGD7 ZNF699 CDKL1 TOX3 ZNF276 ZFPM2 LMO2 ZNF628 TSPYL4 MKNK1 ZNF439 CIC IRF6 ZNF530 TBX4 MAGEA10 HOXC5 SALL3
ZNF100 IRX5 ZNF565 DUXB SCRT2 SMYD1 ZNF616 HOXD9 ANKRA2 NEUROD4 FABP1 ZNF775 ZNF182 CDKL2 PLAGL2 BHLHA15 MTUS1 GLI4 NKX3-2 ZNF582 PHOX2B BARX1 ZSCAN20 NOTO TOX4
ZNF383 BHLHE23 HOXA6 RBFOX1 USP17L17 WTIP VAX2 TSPYL6 ZNF8 ZNF799 ZNF813 ZFP37 HOXA2 ITPKB ZFY FOXB2 ZNF696 MID1IP1 HBP1 ZNF417 HOXC8 TCEA1 TCL1A LHX5 DCLRE1B
ZNF461 DMRTA1 PHF10 ATF7IP2 ZFP90 HMX2 AK6 SCML4 ZSCAN5A FGF14 ELF5 ZNF737 ZNF7 FGF1 ZNF211 CETN2 ZNF444 MKX TGIF2LY LMO4 ZNF524 MAGEC2 RAX2 PAX4 SP4
SPIC USP17L10 EWSR1 ZNF548 ZNF679 ZNF17 ZNF552 PROX2 OVCA2 ZNF30 NKX6-1 CCNK PPRC1 TADA2B DACH1 RBM15 HOXB5 ZNF614 ZNF334 ZNF28 HOXD13 ZNF561 HOXC10 ZNF638 HOXB9
THRSP DAZAP1 ZNF384 MND1 ZNF135 ZNF853 ZNF449 GGNBP2 ZNF473 ZNF484 ZNF69 REXO1L1P H2AL1Q DCAF7 ZNF92 ZNF846 KLF14 AURKC ZNF316 EIF1AD ZNF718 HNRNPCL2 ZNF391 ZNF18 OVOL3
ZNF107 ZNF75A ZNF77 CHAF1A ZNF768 KDM4F ZNF236 NEUROG1 ZNF738 USP17L15 ZNF585A ZNF485 BUB1 ZSCAN5B USP17L12 REXO1 ZNF630 GON4L ZNF311 DLX5 TFAP2D MSX2 HES2 NAB2 SASH3
DUX5 H2BC20P ARGFX FAM50B LPIN3 ZNF876P ZNF577 DPF3 MAPK11 ANHX GBX2 ZNF71 ZNF671 ZNF705EP HOXD10 ZNF385D ZNF646 ZNF79 ZXDB ZFP2 SOX3 TFEC ZNF578 ZSCAN4 ZNF436
TPRX2 MYNN SSX6P HMX3 ZNF770 ZNF563 ZNF836 CHRAC1 BARHL1 ZNF562 FOXQ1 TBX15 FOXD4 RPAIN EOMES ZNF586 ZNF681 LMX1A HOXC11 ZNF792 CREB3L4 LYL1 ZNF221 ZBTB7C KDM4C
DMRTC2 MBTD1 ZNF892 ZNF771 IP6K1 ZNF701 SPATA24 CC2D1A NEUROG2 PKMYT1 ZNF705G ZNF197 ZNF48 ZNF33B IRX4 MLLT6 NANOGP1 ZNF487 TCEANC2 H3-5 ZNF286B ETV6 NKX2-2 ZNF772 ZBTB10
ZNF479 ZNF550 ZNF683 HIVEP3 CASZ1 MLF2 TCF23 ZNF615 ZNF490 ZSCAN23 ZNF415 IFRD1 TSPYL5 PAX9 ZNF559 ZFP3 HSF2 ZNF763 DRGX ZNF324B ZBTB8A GZF1 ZNF284 TSPYL3 ZNF460
POLM EBF2 NFIC ZNF597 ZNF665 KLF18 ZNF34 CAMK4 ZNF217 ZNF500 GPBP1L1 ONECUT1 ZNF891 CABIN1 SOX14 CCDC59 ESPL1 CSRP3 NFXL1 STK35 PTTG2 PRPF39 SMARCD2 ZNF433 ZBTB9
MYRFL VEZF1 ZNF333 ZNF514 FMN1 ZNF641 KLF16 ZNF729 TEF ZSCAN32 NKAPL ZNF292 INO80D CXXC5 FOXD4L6 ETV4 ZNF337 TARBP2 RBPJL PIWIL1 SALL4 HNF4G ZNF844 ZNF692 LMCD1
USP17L13 DDX31 HELT PARD6B ZNF888 BCL2L15 ZNF732 CPHXL ZNF454 ZNF57 ZFPM1 MORC3 LPIN2 ZNF112 KHDRBS2 POGK UACA ZNF705B ZNF468 ZNF790 ZIK1 NKX2-4 ZNF534 SSX5 ZNF789
ZNF620 UBXN2B ZNF446 USP17L22 ARID5B SERTAD1 FEZF2 RFX1 FOXR2 IRX6 ZNF248 DMRTB1 USP17L18 BARX2 ZNF624 FOXD4L4 ZNF507 ZNF140 DCLK3 PRRX2 ZNF558 ATXN1L ZNF254 H1-9P SAFB2
GPRASP3 ZNF483 SH3BGRL2 CDC25B IRX3 ZSCAN18 DDIAS DMRTC1 ZNF202 ZNF674 KMT5C VAX1 ZFP30 ZNF517 NSMCE4A NOAZFP TSHZ1 USP17L8 ZNF136 ZNF99 HOXC6 ZNF286A ZNF519 ZNF527 CCNB3
ZNF724 ZXDC ZNF785 ZNF90 ZNF19 ZNF280C ZNF680 DUX4L5 GBX1 SETD7 PUS3 ZNF700 HOXA13 DUX4L2 ZNF808 FOXN2 PAPOLB ZNF845 ETV3 LCORL DMRT2 ZNF672 ZSCAN2 GSX1 ZNF260
NKX2-8 MEIS3P1 ZNF441 ZNF165 ZNF283 DDX3Y CENPB PPIL4 HIPK3 TOX2 GSC2 ZNF629 ZNF184 SSBP2 ERF ZNF266 HOXD1 FOXJ3 HOMEZ RBM46 HSFX4 CACYBP ZNF429 ZNF491 NHLH2
IRAK1 ZNF648 ZNF708 ZNF778 SP8 NEIL2 ZBTB47 AGO4 SPZ1 ANKRD23 ZNF213 OLIG1 ZNF345 ALX3 ZNF840P FOXI2 ZNF442 FIGNL2 DUX4L6 VGLL2 H2AC12 ZNF195 TLX3 HIPK4 ZNF480
JAZF1 ASPSCR1 KLF12 ZNF467 ZNF443 ZNF302 SP140L ZKSCAN4 ZNF20 ZNF816 ZSCAN16 ZNF610 ZNF599 PHOX2A EBF4 MORC4 NR3C2 USP17L1 DLX2 NCOA7 ZNF275 RFC1 PKIA ZNF717 OLIG2
ZNF506 USP17L4 ZNF420 ONECUT2 HMGN3 ZNF714 GTF2IRD2 PTBP1 TCF24 SSX7

Genes annotated directly: located in, ISS; IEA (191):
ADAD1, ADAD2, AEBP1, AIMP2, ANKRD16, ANKRD31, ANKRD33, ARMCX3, ARPC1A, ASB7, ASPA, ATOSA, AZIN1, BCLAF3, BEX3, BHMT, BTBD3, BTBD7, BTF3, BTRC, CAMK2N2, CASP8, CFAP299, CFTR, CHP1,
CIDEC, CMYA5, CNOT9, CNTD1, CPLX2, CPNE2, CRADD, CRHBP, CSNK2A2IP, DCP1B, DES, DHRS7B, DIAPH1, DIAPH3, DNAJC17, DNAJC27, DTNBP1, DUSP29, DUSP8, EEIG1, EIF4EBP2, EIF5A2, EIF5AL1, EMP2, FHL3,
FIZ1, FKBP5, FSD2, GNAI1, GNAQ, GNL3, GPR88, GSDMD, GSTT2, GYG1, GYG2, HAP1, HEXD, HMOX1, HORMAD2, HSPA12A, IGFN1, ILDR2, INPPL1, IPO7, ITK, KASH5, KCTD19, LACC1, LRRC34,
LTO1, LUZP1, MAB21L1, MAP2K7, MEIOSIN, METTL27, MKRN2, MLKL, MNS1, MORN2, MOSPD1, MOV10, MSI1, NGDN, NIF3L1, NLRP3, NRBF2, NUBP1, P2RX6, PDGFRA, PHACTR1, PIAS3, PIERCE1, PIK3R1, PIK3R2,
PITPNA, PKD1, PKHD1, PLCB3, PLSCR3, PPM1M, PRAG1, PRICKLE2, PRKCA, PRKCE, PRR19, QRICH2, RAB28, RAMACL, RBKS, RBM3, RFPL4A, RGS8, RHOB, RIOX1, RNF10, RNF112, RNF151, RSPO1, RTL3,
SEPSECS, SETD5, SGF29, SIAH1, SLC39A11, SMTNL1, SNRK, SPACA9, SPAG8, SPATA2, SPIN2A, SPMAP2, SPMIP5, SPMIP9, SRGAP2, STPG4, SWI5, SYCE1, SYCE2, SYCE3, SYCP1, TAFA2, TARS3, TENM1, TENM4,
TENT2, TFPT, TMUB1, TRADD, TRAPPC2B, TRIM25, TRIM35, TRIM5, TRIM55, TRIM63, TRPM7, TSC22D4, TTC5, TUBD1, TXNDC9, UBE2Q1, UBE3A, UBR2, UBR4, USP2, USP27X, UTP3, VEZT, VGLL4, VRTN,
VXN, WWP1, YAE1, YJU2B, YPEL5, ZBTB20, ZC3H8, ZC3HAV1, ZNF512, ZNF541, ZNF706, ZNG1A, ZNG1B, ZNG1C, ZNG1E, ZNG1F

Genes annotated directly: located in, IEA (712):
ZMAT5 CCDC89 DAZ2 ZZZ3 NACA2 TATDN1 NAP1L6P ZNF622 SLFN5 LOC728743 NPEPPS ZNF567 TATDN3 IVNS1ABP FGD2 FAAP24 FRG2C ZMYND15 TAF9B PAK5 PHF21A UBASH3B ZRSR2P1 RDM1 CEMIP
IBTK ZNF175 CA9 GEMIN6 HOXA4 NCOA5 XNDC1N ZNF45 TTN ANKRD37 FAM9C DTX1 ZNF605 THOC3 CNOT1 TSEN15 CLIC4 SECISBP2 ZNF214 TOP6BL PDLIM2 TEP1 PRM3 TSEN34 FANCB
HOXD12 ASXL1 TCEAL6 A0ABB0MV38 PNCK CNOT4 SRSF5 LINC02218 ZNF382 KBTBD7 SGO1 MIF4GD SNAPC1 ZRSR2 VPS36 MBD3L1 SFSWAP DDX59 CA3 PRKCZ CEP162 MRGBP BICRAL NXT2 RBMY1E
HNRNPA1L2 NDRG2 MORF4L2 ZNF862 CCNB1IP1 TCEAL5 TAF1L TBPL1 LSM10 ZNF41 EEFSEC NICN1 TRAK2 ZMAT1 EPS15L1 MED13L RALGAPA2 CAMK1 FBP2 TNFAIP1 PHLPP1 TNIP1 TAF11L13 SERPINB10 DYNLT3
OLA1 STAG3L3 ELOB USP43 EPN1 ZNFX1 E2F8 PYGO1 ZIM2 HOXD4 ZNF318 SCAPER MNDA TAF11L10 BOP1 IGF2R RNF11 TRIM45 KLKP1 BRD10 ESF1 ERVK-10 SCAND3 APBA1 PLAGL1
PELI1 NACAD LIMS2 DGCR6 ZFAND2A ACTRT3 CASP9 HDX PLCXD2 STPG1 IL15 RCOR3 TFIP11 TCEAL9 TRMT5 PRDM7 ARL4D BLCAP MPHOSPH10 UPRT ATP1B4 FKBP3 ZNF593 TSEN2 RGS13
ERVK-5 ENOPH1 CLDN19 SESN2 TAF11L12 LAMB1 DNAJB11 EME1 ZBTB2 POU3F4 TNIP2 ELOA2 RBM39 ADRB2 RBMY1F BAHD1 FANCG DENND4A DNAJB5 FRG2B RBMY1A1 CTDNEP1 TAF11L4 ZC3H18 ZNF84
IPO13 ANKHD1 MUC1 RNF17 MINDY3 ITPR3 ZC3H7A THAP4 ZMYM5 DHX32 NUDCD1 BTAF1 ZNF223 GEN1 NIP7 CENPBD1P CCDC110 OTP PYGO2 LGALS12 NOC3L ZC3H7B ZKSCAN8P1 BRAF ZNF469
CAV2 INVS CCDC106 GTF2H2C ZNF564 ZMAT4 SPC25 UBASH3A PRUNE1 ZC3H15 CMTM8 CUEDC2 BTBD10 CRYGB U2AF1L4 NOPCHAP1 ZNF542P SREK1 GRK5 EPC2 LPP FHL5 TAGLN3 SUGP2 RBMXL1
ABI1 DDN KDM3B NANOGNB HCK RRS1 MIAT ZNF233 RPSA2 CCHCR1 RFPL2 TAOK2 SPO11 HCFC1R1 SUPT6H ZNF576 AGL SRFBP1 INO80C RAF1 TSEN54 ASCL4 ZFP42 TAF11L7 PARVA
RGS20 PHF20 SRSF12 ACHE TREX2 SUGT1 AMIGO2 QTRT1 NAP1L5 SOCS1 PIP5K1C RPS6KA1 PRKCG ERRFI1 ZBTB37 HELZ TXNL4B POLA2 GLRX TRIM6 FAM32A ANKRD34B ZFR ZNF740 MTAP
NOB1 KAZN TSR1 TCIRG1 AKIP1 ERVK-24 SERTAD4 MLLT1 RNF212 MIR493HG COPS7B NARF CSDC2 LYRM1 SUGP1 UNCX ANAPC1 HDLBP CHMP5 MVB12A RANBP3L TINF2 CAPN7 ANKRD12 ZNF818P
PLEKHA2 ZMYM6 NOL11 NUB1 HOXC4 MYCT1 SSX2IP RCOR2 WDR83 PPP1R9B XAF1 PHLPP2 STAU2 DTX2 MECR RHOC SRSF9 MAP3K2 TRIM47 CALML6 BIVM BCL6B MBD3L3 ZBTB24 AFMID
ZNF134 DQX1 IFT27 FSD1 ENY2 IPO8 CSTF2T ZNF26 U2AF1 TAF7L HMGXB4 RAVER1 PRAC1 RP9 DCK SCAF11 RGS7 PROP1 PES1 CCDC97 SGO2 STK39 SNX20 SSH3 TCEAL3
CDKN2AIP PLCD4 ZNF691 TAF1D FTSJ3 TAF11L2 ZNF157 MSL3B TAF11L11 KLHL7 FRG2 SH3BP4 SLX4 MEX3C PMCH AREG MAMLD1 MAP2K4 UBA2 ICE2 TAF11L9 ANLN SNRNP48 SPIDR SPECC1
MAGI3 PRRC2A AKAP7 HR UTY FILIP1L LRRC10 SIVA1 CNOT11 PAK6 MEX3B CEP164 NPM3 CAMKK1 ZC3H6 SNTG1 IRAK1BP1 NCKIPSD ANAPC13 PRR13 SH3D19 OGFR MRI1 SLIRP TOR1A
VPS37A RPS6KA6 UNKL USP8 KRCC1 RBM4B STAG3L2 PLIN2 ZNF781 ZNF230 RFPL4AL1 HEMGN DBX2 RBM17 POLR2J3 DUSP23 PDCD7 TAF11L5 ALOX5 C1orf174 SCAND2P KCTD10 RO60 RPP25L PYHIN1
ZNF235 SMPX ZBTB25 KDR TXNL1 ASXL3 MYOZ1 RNASEH2C MED12L HOXB4 PIK3C2B ARHGAP35 ZNF579 SGK2 DPP9 R3HDM4 ZNF512B TBC1D1 CIMAP3 BUB3 POU5F1B CNOT10 KCTD5 BACC1 CTDSPL
NRG1 NOL7 TAF11L14 TRIM75 STK40 A0A499FJF3 ZNF835 GTF2A1L ARL2BP B9D2 XRCC2 HOXC12 PSMC3IP IL16 ARHGDIA PPP4R3B HJURP FANCI WDTC1 TXNRD3 DAZ4 MYO18B ZBTB39 POU3F2 NUP98
ZNF592 RBM23 RAVER2 EIF3K ZBTB17 SRSF8 NOTCH3 MAPK8IP1 ZNF2 NOL10 EDRF1 ZBTB12 RPL12 EMD MBP LONP2 MBNL3 SH2B1 ZNF532 HLX POU2AF1 NRIP2 STAG3L1 MEG8 RUFY2
POU6F1 RANBP17 NFATC2IP ERVK-7 ASCL3 MEX3A OGFOD1 NPIPB2 SLX1A MIDEAS RPAP1 EVI5 RNASEH2A OAS3 ARHGAP39 SNURFL GEMIN4 SMARCC2 UNC45A MMP2 ATXN8 IFT74 TAF11L6 SNRPN ZMYM1
NR2C2AP POLE2 ZFAS1 IPO11 CGRRF1 TCEAL4 PDPK1 CRYM TATDN2 YPEL1 CDC26 HNRNPA1L3 SPAG7 RAB34 EPB41 CABLES1 BBS4 FBXL4 ASCL5 PCBD2 PREP FKBP4 NFKBIB FGFR1 EPM2AIP1
PIK3R5 POLR2J2 SSU72 PFN3 LGALS14 ASXL2 ZNF234 RBMY1D RNF146 CWC27 DPF1 PTPN20 TEAD3 ZNF826P RASD1 SWSAP1 ZNF285 ZRANB2 GNB5 E2F2 SCYL1 DGCR6L PRKD1 SUPT20H DMP1
NAA11 SUN1 NET1 SEBOX UBQLN1 IFIH1 ZNF148 HSH2D ZNF222 AFF2 DERA DNAJA1 ZSWIM7 HRAS NOSTRIN PRM1 PBOV1 PPP2CB CAPN2 RGS17 DBX1 KCTD13 KLLN AMER1 BCL9
TAX1BP3 TCEAL8 CLASRP SPTBN1 RAG2 ZNF613 DAZ3 SLC7A6OS BCL2L13 INO80E ZNF821 MBD3L2B SAMD4B ZBTB34 ZNF497 ANKS1B H2BN1 NCK1 ELOC ZNF511 ZBTB45 PPP1R1B GVINP1 RCBTB1 TACSTD2
WDR13 MPG NUF2 R3HDM2 EP400 VBP1 ZNF155 PRPF38B TK1 CPSF4 CNOT3 DTD1 ELL2 PPP4R3A NUBP2 ZNF526 TRIML1 MORF4L1 POU6F2 ANKRD6 USP17L23 CDC16 KIF2C HARBI1 PPP4R3C
RPE65 LOC110091768 SPIN2B HMGXB3 ZSWIM1 DDI2 E2F7 FANCF LRRC41 MBD3L4 OBSCN NEMF MBD3L5 DRD1 WDR12 TPP2 GTF2H1 TMF1 EME2 BMS1 DDX53 ZBTB26 SAP25 CTDSP2 TCEAL2
MARVELD1 ZNF277 SMUG1 XPOT FST SNRPGP15 GEM ZNF414 RPS6KB2 MEG3 PCDHA2 PTGES2 TAF11L8 LGALS7 FIP1L1 ZBTB44 RNASEH2B POU5F2 ZNF702P SCAF1 TAF11L3 SH3BGR TRIM23 APAF1 ARHGAP22
DAZL PPWD1 AKT3 THAP12 TPRX1 EIF2S1 SESN3 GRM1 UBE2K SRSF3 MNAT1 MLLT11

Genes annotated directly: located in, IEA; ISS (14):
SSU72L2, SSU72L5, SSU72L6, SSU72L3, CBFB, MUSTN1, MYT1L, SSU72L1, RSBN1L, HMGB3, POU3F1, RALGAPA1, SSU72L4, TNP1

Genes annotated directly: is active in, IBA | located in, ISS; IEA (164):
MAZ, MAPK6, HSPA4L, MSRB1, VSX1, ZFP69, RIPPLY2, DPPA4, FANCL, SRRM4, CHD2, ZNF354B, FBXL21P, MEIOC, SBNO1, HNRNPUL2, UBE4B, PEG3, PERM1, ZFP92, ATOH1, NR1I3, VSX2, FBXL3, UFSP2,
MEIS3, ZNF22, EYA4, NXN, ZNF704, ARK2C, FOXO6, ZNF496, BTBD18, NEK7, ANKRD54, FOXB1, NTAQ1, ZNF431, HNRNPCL4, PTF1A, MOK, THEMIS, BSX, RGS7BP, THEMIS2, FBXW11, SOX5, CSNK1E, KIFC1,
MDFI, ZNF568, TRNAU1AP, TOX, PADI6, CUL2, RGS14, CIART, RESF1, SIX4, BEX1, SOX13, SIX3, LHX1, FAM220A, PATL2, CCNA1, RBM24, LDB1, NOS3, TESK2, ZNF24, NOVA1, ZNF697, CLK1,
SMYD2, SS18L1, ZFP1, REPIN1, DLX3, TEX15, NSFL1C, CARF, ZNF518B, ABITRAM, NPAS4, SPOCD1, INPP5E, OSR2, MAGED1, TCF15, SYNPO2, H2BK1, JMY, DMBX1, PRKACB, SAMD11, NEUROD2, KLF4, FABP4,
SPATA33, BNIP3, DDX25, HSF5, UBTFL1, MEOX1, FAM53A, ZBTB46, ALPK3, PRRX1, NFKBID, FERD3L, TET3, PITX3, INSM1, MAGEL2, ARB2A, ZNF518A, LMO1, CSNK1D, ZGLP1, CTCFL, HOXA1, TEX55, ZNF516,
MTPN, MAEL, CNOT6, NRF1, PRDM13, PDS5B, RGN, ZNF296, MAPK4, PARP14, EEF1E1, FOXN4, H1-8, EMX2, BEND6, ZNF488, TESMIN, RFX7, SOHLH1, FOXS1, HNRNPCL3, PAX7, IRF2, ZNF32, NOVA2,
GMNC, PTP4A1, RIPPLY1, SOHLH2, TSC22D3, HEY2, FLII, NKX1-2, RAG1, SIX2, N4BP1, RSRC1, MTOR, MYOG

Genes annotated directly: is active in, IBA | located in, IEA; ISS (29):
- ZIC2 (Zic family zinc finger 2)
- PAXBP1 (PAX3 and PAX7 binding protein 1)
- NXF2 (nuclear RNA export factor 2)
- TFAP2E (transcription factor AP-2 epsilon)
- TRNP1 (TMF1 regulated nuclear protein 1)
- PTBP2 (polypyrimidine tract binding protein 2)
- TSPY8 (testis specific protein Y-linked 8)
- RORB (RAR related orphan receptor B)
- CDX2 (caudal type homeobox 2)
- TBX20 (T-box transcription factor 20)
- SETD2 (SET domain containing 2, histone lysine methyltransferase)
- TLE6 (TLE family member 6, subcortical maternal complex member)
- TSPY10 (testis specific protein Y-linked 10)
- GLIS1 (GLIS family zinc finger 1)
- GLIS3 (GLIS family zinc finger 3)
- EPAS1 (endothelial PAS domain protein 1)
- RFX2 (regulatory factor X2)
- ZIC4 (Zic family zinc finger 4)
- RSBN1 (round spermatid basic protein 1)
- ZIC3 (Zic family zinc finger 3)
- PRDM9 (PR/SET domain 9)
- VGLL3 (vestigial like family member 3)
- TSPY9 (testis specific protein Y-linked 9)
- TSPY3 (testis specific protein Y-linked 3)
- TNP2 (transition protein 2)
- GLIS2 (GLIS family zinc finger 2)
- TSPY4 (testis specific protein Y-linked 4)
- CRX (cone-rod homeobox)
- TSPY2 (testis specific protein Y-linked 2)

Genes annotated directly: is active in, IEA (8):
BLVRA, DAPL1, ENDOD1, NPR2, NQO1, SCG5, TRAF3IP2, TUG1

Genes annotated directly: located in, IDA (9):
DKC1 GTPBP3 IMP3 MSANTD4 NUDT12 PISD PRSS23 RNF216 STRBP

Genes annotated directly: located in, ISS (12):
- AASS (aminoadipate-semialdehyde synthase)
- CNBP (CCHC-type zinc finger nucleic acid binding protein)
- CRYGD (crystallin gamma D)
- EIF2B5 (eukaryotic translation initiation factor 2B subunit epsilon)
- EMG1 (EMG1 N1-specific pseudouridine methyltransferase)
- LATS1 (large tumor suppressor kinase 1)
- NAA16 (N-alpha-acetyltransferase 16, NatA auxiliary subunit)
- PDGFRB (platelet derived growth factor receptor beta)
- SERF2 (small EDRK-rich factor 2)
- SPDYC (speedy/RINGO cell cycle regulator family member C)
- TENM2 (teneurin transmembrane protein 2)
- TYRO3 (TYRO3 protein tyrosine kinase)

Genes annotated directly: is active in, IBA | located in, ISS (11):
VCX3B, MT1M, MT1B, MT1H, TEX35, MT1L, VCX3A, MT1A, NOS2, MT2A, PARD6A

Genes annotated directly: located in, IDA; IEA (7):
- CALCOCO1 (calcium binding and coiled-coil domain 1)
- CCNY (cyclin Y)
- HORMAD1 (HORMA domain containing 1)
- NDUFAF3 (NADH:ubiquinone oxidoreductase complex assembly factor 3)
- SCAND1 (SCAN domain containing 1)
- ZNF572 (zinc finger protein 572)
- ZNF649 (zinc finger protein 649)

Genes annotated directly: is active in, IBA | located in, IDA; IEA (12):
BKGD, CGGBP1, HSFX1, L3MBTL2, LHX6, OSR1, SSX2, TIGD6, ZNF471, ZNF571, ZNF664, ZNF786

Shown not to apply (32):
- AIFM3 (AIF family member 3): located in, IDA PMID:15764604
- ALOX15B : located in, IDA PMID:12704195
- BLZF1 : located in, IDA PMID:11739401
- CD274 (CD274 molecule)
- CNBP : located in, ISS
- CORO1A (coronin 1A): located in, IDA PMID:17341475
- DGKB (diacylglycerol kinase beta): located in, IDA PMID:11719522
- DNAJB2 : located in, IDA PMID:12754272
- EEF1A1 : located in, IDA PMID:12426392
- EEF1A2 (eukaryotic translation elongation factor 1 alpha 2): located in, IDA PMID:12426392
- EEF1B2 (eukaryotic translation elongation factor 1 beta 2): located in, IDA PMID:12426392
- EEF1D : located in, IDA PMID:21597468
- EIF2B5 : located in, IDA PMID:12426392
- EIF2S2 (eukaryotic translation initiation factor 2 subunit beta): located in, IDA PMID:12426392
- EIF2S3 (eukaryotic translation initiation factor 2 subunit gamma): located in, IDA PMID:12426392
- EIF3G (eukaryotic translation initiation factor 3 subunit G): located in, IDA PMID:12426392
- EIF4A1 (eukaryotic translation initiation factor 4A1)
- EIF5 (eukaryotic translation initiation factor 5): located in, IDA PMID:12426392
- EIF5B (eukaryotic translation initiation factor 5B): located in, IDA PMID:12426392
- ETF1 (eukaryotic translation termination factor 1): located in, IDA PMID:12426392
- IDE : located in, IDA PMID:18226493
- METTL8 (methyltransferase 8, tRNA N3-cytidine): is active in, IDA PMID:34774131
- NCDN (neurochondrin): located in, ISS
- NHERF1 (NHERF family PDZ scaffold protein 1): located in, IDA PMID:17895247
- NIBAN2 : located in, IDA PMID:21148485
- NLRP12 (NLR family pyrin domain containing 12): located in, IDA PMID:12019269
- PRMT8 (protein arginine methyltransferase 8): located in, IDA PMID:16051612
- RDH10 (retinol dehydrogenase 10): located in, IDA PMID:19458327
- SERPINB6 (serpin family B member 6): located in, IDA PMID:14670919
- TMEM192 (transmembrane protein 192): located in, IDA PMID:22736246
- TSC2 : located in, IDA PMID:16636147
- VSTM2A (V-set and transmembrane domain containing 2A): located in, IDA PMID:28052263

Complexes and other annotated entities (459):
- 20S immunoproteasome complex: located in, NAS PMID:33019542
- ACF chromatin remodeling complex: located in, IDA PMID:10655480
- AFG2A: located in, IPI PMID:38554706
- Alternative nuclear cap-binding complex: located in, IDA PMID:26382858
- AMPK complex, alpha2-beta1-gamma1 variant: located in, IDA PMID:9693118
- AP-1 transcription factor complex FOS-JUN-NFATC2: located in, IDA PMID:12370307
- AR-EFCAB6-PARK7 androgen regulating complex: located in, IPI PMID:12612053
- ASAP splicing-associated complex: located in, IDA PMID:12665594
- ASCC DNA alkylation repair complex: located in, IDA PMID:29997253
- ASF1A-NASP, histone H3-H4 co-chaperone complex: located in, NAS PMID:34819355
- ASF1B-NASP, histone H3-H4 co-chaperone complex: located in, NAS PMID:35489058
- ATOH7: is active in, IBA | located in, IDA PMID:31696227; IEA
- ATR-ATRIP DNA damage-sensing kinase complex: located in, NAS PMID:11721054
- beta1-catenin - LEF1 complex: located in, IDA PMID:20123964
- BOLA2-GLRX3 iron-sulfur cluster assembly complex: located in, NAS PMID:32910989
- BRCA1-A complex: located in, NAS PMID:20656689
- BRCA1-B complex: located in, NAS PMID:22369660
- BRCA1-BARD1 complex: located in, IDA PMID:9342365
- BRCA1-C complex: located in, NAS PMID:18171670
- BRCA1-PALB2-BRCA2 homologous recombination DNA repair complex: located in, NAS PMID:19369211
- BRCC E3 ubiquitin ligase complex: located in, IDA PMID:14636569
- BTR double Holliday Junction dissolution complex: located in, NAS PMID:23543748
- BUD23-TRM112 methyltransferase complex: located in, IDA PMID:26214185
- bZIP transcription factor complex, ATF1-ATF1: located in, NAS PMID:1655749
- bZIP transcription factor complex, ATF1-ATF4: located in, NAS PMID:12871976
- bZIP transcription factor complex, ATF1-BACH1: located in, NAS PMID:1655749
- bZIP transcription factor complex, ATF1-CREB1: located in, NAS PMID:1655749
- bZIP transcription factor complex, ATF1-NFIL3: located in, NAS PMID:1655749
